metathoracic ventral oblique muscle cell
Drosophila melanogaster, FlyBase phenotype annotations (phenotypic class, or the anatomical structure affected)

Any muscle cell (FBbt:00005074) that is part of some metathoracic ventral oblique muscle (FBbt:00058400).

Identifier: FBbt:00000569
Synonyms: T3 VO cell
Parent terms: is a ventral oblique muscle cell; is a metathoracic oblique muscle cell; part of metathoracic ventral oblique muscle
Child terms with annotated genes: muscle cell of metathoracic ventral oblique muscle 1 (1); muscle cell of metathoracic ventral oblique muscle 2 (1); muscle cell of metathoracic ventral oblique muscle 3 (1)

Genes whose perturbation gives this phenotype (1):
- insc (inscuteable): insc<8> PMID:9347916
